Organism: Homo sapiens
Source: Harmonizome dataset GEO Signatures of Differentially Expressed Genes for Diseases
Set type: disease perturbation
Association: gene-disease associations by differential expression of gene following disease perturbation
Measurement: gene expression by microarray

Increased expression (300):
CLK3, FKBP5, NDUFS7, CEP70, SNAPIN, ABCB10, MYL9, BLTP2, ADH5, NOL11, KLHL13, TMEM177, SLC68A1, PTGER3, FGD1, IFI44L, AHCY, LOC100505622, SGSM1, PES1, MADD, TAPBPL, THAP3, PTPN4, PRKN,
NPAS3, PLCZ1, DRD2, FUT7, CATSPER3, ZNF174, TTC7B, PCYT2, FABP4, TTC34, RBM22, PPEF1, ARMC8, ME1, DNAI7, SEC14L5, CPPED1, PHF20L1, SETDB1, KIF1B, SUV39H1, CXCL12, STK39, FCHO1, PHF7,
HOXA5, GTSF1L, MACF1, CRYM, ACP6, RFC3, IFT70A, CLTRN, EMC7, EXOSC6, CCDC97, TIAL1, WIPF2, ZNF655, MGLL, TEX101, EIF4E, NACAD, INTS4, TLE4, SEMA5A, MRPL17, SLC15A3, THEM5, GSTM5,
LTF, ZNF629, RNF170, CSDE1, CD14, ITGAM, BAG3, MBD3, CAPZA3, FNTA, KHDRBS3, ENAH, TSPY4, ALAS1, STK11IP, BOP1, PRRC2C, ZNF143, MAGEC1, ARMC1, CYP3A5, S1PR4, SULT1A2, NTRK3, SHISA5,
NDEL1, IL22RA1, MED22, HEMK1, SLC12A4, DYRK1A, IFT172, EIPR1, KLK12, GPR162, ESRRA, CHD1L, DTNA, SMNDC1, ACTN1, ABCB1, KCTD9, TMED1, ADK, LIAT1, TRIP4, RGS10, SOX6, ST8SIA4, MBNL2,
PKHD1L1, VPS28, FIP1L1, TMEM67, DAZAP2, VPS45, GINS2, STT3A, FOS, MTFMT, C9orf78, TGIF2LY, RRAD, ZNF8, RNASE10, CDH1, HDAC4, CEBPG, TMEM130, FUCA2, RHPN2, ACSM2B, ANKRD11, TLE5, SNTA1,
GRIA4, SEC23IP, TIPRL, SMG8, LUZP2, ZC3HAV1, SPMIP7, DCLK1, TKTL1, FSIP1, MS4A6A, LIPH, DDX3X, PLCB1, KBTBD7, SLC46A2, MYO1B, YWHAG, DYNLL1, AHI1, KLRD1, ROPN1, ZNF692, CASP2, ARVCF,
MFGE8, ANKRD9, PTDSS1, IHH, CTHRC1, LY6G6C, SMG5, PPP1R7, CHD2, PRMT1, NDUFS6, KCNN1, HMGB3P1, KIR2DL3, SNU13, METTL21A, PPM1G, SEPTIN6, L3MBTL3, PRKRA, STMN2, MLF1, DHRS7, RPS29, GSTO1,
GINS4, RIOX2, E4F1, DDX18, RNF24, GTPBP2, DPP6, TTC19, BAIAP2, GTF3A, SERPINE1, TMEM150C, ATP2C2, GPR37, HMGN1, AMN, RALYL, LAS1L, PHGDH, PNLIPRP2, ADAM8, SMARCB1, GSTM1, SLTM, PTEN,
KRT18, RGMB, ASCC3, LYPD5, ADIPOR2, GPSM2, FLI1, SRP54, HTATIP2, CSNK2A1, BCL2L10, FASLG, CIAO1, ITGB1, SYK, CNNM1, FGFR1, TMEM131, EPHA6, ZNF12, TTC28, F2, MKLN1, IGFBP5, TLCD2,
PGRMC2, CDCA8, SETD1A, POU3F3, ZNF24, IL33R, VASN, TRIM32, MATK, NR2F2, EIF2B4, SSX2IP, RDH8, DYNLL2, DNTTIP2, MZT1, PUF60, LIMD1, PDE9A, CD40LG, ALG2, PGM5, ACIN1, VSIG1, C3orf52,
PDCD6IP, ANTKMT, DUSP4, NINJ1, VDR, UBR4, PCNT, TMEM126A, ADAMTSL2, SLCO3A1, TENM2, RSU1, TRIM27, YJU2, HUS1, HSPBP1, TIGD7, SH3TC2, RHOT2, CDH11, SCAMP5, QRICH2, PPIL2, ZC3H6, ASH2L

Decreased expression (300):
MED11, FRYL, FBXL2, MECR, SPZ1, NR1D2, SLC4A4, SLITRK2, BCLAF1, TNF, COG3, NUDT18, BAHCC1, RAB4A, TSPAN18, TIMM8A, PPP2R3A, TRH, GTF2A1, TPD52L2, DYM, CCDC198, SLC30A4, SGK2, MXRA7,
KCNC3, BBOF1, UBE2E2, CDC23, TIPARP, LOC729970, NTF3, RGS16, SPECC1L, SLC40A1, MUC4, CARD6, RHBDD1, GFAP, HEXD, CCL13, CCT3, STAG2, GEMIN8, WSCD1, CYB5R4, RPSAP52, ANTXR2, TTLL8, UBXN8,
RASGRP2, CHN1, STARD10, MAMDC2, GTPBP6, SPRR3, MRPL52, SLC2A4, DLK1, RCOR1, MTRFR, DCP1A, RCAN1, ABAT, IL15RA, EME1, TDRD3, PEX16, P2RY1, CORO1A, CTDP1, GALR3, SESTD1, BTNL3, JAG1,
RAPGEF4, PPP4R2, CAPN3, GRPR, HSDL1, CDCA2, GTF3C3, DSTN, SAC3D1, MZF1, EIF3E, MED7, CST9L, PLAA, STAM, PITPNB, MAGEA3, IGFBP4, BAAT, TET1, ZNHIT3, SFRP1, CDC42EP1, KRT2, SIGLEC5,
RPL38, BMP7, TRABD2B, PCGF6, SPATA13, MAGOHB, ABCA5, TIFAB, NIP7, MEIS2, RBM4, UBL4A, WWP1, MAGEA11, SEC23A, FBXL21P, NFKBIL1, CLN8, TEAD4, RPGR, PRRC2B, GLB1L2, RTKN, MRO, BARX1,
AIMP1, IRF2, CHD4, LOC100653086, CDH23, XIST, EPAS1, TRIQK, CGA, GNA11, BRPF1, MRPL2, DCBLD2, ATP2A2, TMOD1, ZYG11B, SUSD3, PPHLN1, NDUFV2, CASP3, ZNF138, MCM5, ZMYM4, CHEK1, POLE,
LDAH, DYNC2LI1, NPL, CALR3, RPS27L, FBXL14, VCX, CNTN5, CTSB, RAMP2, TCF7L1, RHOJ, ISL2, CYP20A1, EPB41L1, TRAIP, MS4A7, CENPA, ANKH, GPR22, PKNOX1, MSC, HOMEZ, KCNJ4, EFCAB6,
IFT56, IRF3, NOD2, ACSL5, NT5C, IFNA4, COG1, RACGAP1, DISP2, KLHL18, WRN, METAP1D, ARSA, HOXD1, CCL18, RFFL, TBC1D8B, DKFZP547J0410, PLIN5, CRYGD, PRDM1, RPL3L, HSPA4L, SETD3, LPCAT2,
VILL, SLC20A2, ABCD1, B4GALNT2, CAV2, LNX2, PDS5B, VGLL4, EPHA1, UNC93B1, WT1, ELOF1, DNAJC9, C19orf12, MAP4K5, SORCS2, ASS1, MAGEH1, CASR, ENTR1, ZC3H7B, SELP, HNRNPA3, FBP2, RPH3AL,
IRX4, UBOX5, SET, BOC, FZD9, MAPKAPK3, HDDC3, ST3GAL2, BSN, LYRM7, CDC50A, REC8, FGFR4, CTSS, NOL3, NCAPH2, ST8SIA3, RAP2B, ATXN2, DLAT, ATP5PB, TESK1, SLC17A1, VAC14, LBR,
BUB1, C8orf74, PCNA, COL4A6, CLCN7, HOXD10, ELOVL7, CLTC, EMCN, DANCR, SLC16A9, SPAG16, SLC9A1, CEP104, C8orf33, ZPBP, VAMP4, RANGAP1, MRPL19, APOH, FAT4, KPNA6, BCORL1, PANK2, CSNK2A2,
DOHH, TAF2, DFFB, TXLNA, LOC221814, KRT8, ARSJ, EMP2, CNGB3, AADAC, NDUFAF4, PDZK1IP1, PIK3R3, LILRB3, FANCC, EFEMP2, CADM1, GRINA, SPRY4, USP51, ALK, DHX8, ZNF704, HPS4, USP10

Gene list: Bacterial Infection_Leukocyte - Monocyte - Macrophage (MMHCC)_GSE6435
Study: GSE6435
Link: http://www.ncbi.nlm.nih.gov/geo/query/acc.cgi?acc=GSE6435
